glimepiride
Homo sapiens, DSigDB

Evidence: text mining of abstracts

Genes named with it (14):
- ALB (albumin): PMID 22687869, 22737663, 22512606, 23480592, 23612595, 23554718
- BBS9 (Bardet-Biedl syndrome 9): PMID 24282932, 24685726, 21355443, 22744744, 22821721, 24835512
- CYP2C8 (cytochrome P450 family 2 subfamily C member 8): PMID 21476064, 21208246, 24118918, 21121772, 23156991, 24799741
- FFAR1 (free fatty acid receptor 1): PMID 23086138, 24195772, 24195772, 22374408, 22374408, 23882043
- GCG (glucagon): PMID 22732108, 20360660, 21378174, 21653676, 22405267, 22405264
- GLP1R (glucagon like peptide 1 receptor): PMID 22732108, 23966754, 24929431, 21727749, 20887302, 21734532
- HBB (hemoglobin subunit beta): PMID 24528246, 21751893, 24447683, 24843781, 24843617, 22193143
- INS (insulin): PMID 20166804, 21129759, 20702526, 24843616, 21378174, 20215447
- KCNJ11 (potassium inwardly rectifying channel subfamily J member 11): PMID 21704609, 21704609, 21142918, 21923736, 24150606, 24891433
- NFKBIL1 (NFKB inhibitor like 1): PMID 23248200, 23121773, 23121773, 24150606, 23153186
- PNPLA3 (patatin like domain 3, 1-acylglycerol-3-phosphate O-acyltransferase): PMID 22072742, 24650537, 21645507, 25092992, 21457065, 20560108
- REG3A (regenerating family member 3 alpha): PMID 20053127, 21372807, 20590586, 20883086, 21435393, 20515260
- SLC5A4 (solute carrier family 5 member 4): PMID 23850055, 24007456, 24007456, 24377759, 24444523, 23170914
- TNF (tumor necrosis factor): PMID 22346138, 20560108, 20560108, 23554718, 24952384
